# RP11-159H22.1

Organism: Homo sapiens
Source: miEAA, NPInter mature

microRNAs (2):
hsa-miR-140-3p hsa-miR-542-3p
